Absent urinary urothione
Homo sapiens, Human Phenotype Ontology gene annotations

Lack of urothione (the urinary metabolite of molybdenum cofactor) in the urine.

Identifier: HP:0003606
Parent terms: is a Abnormal urine metabolite level

Genes with this phenotype in their diseases (1):
- MOCS1 (molybdenum cofactor synthesis 1): sulfite oxidase deficiency due to molybdenum cofactor deficiency type A (OMIM:252150)
